Organism: Candida dubliniensis CD36
Source: Gene Ontology annotations
Aspect: biological process
Evidence codes: IEA electronic annotation

Genes annotated directly: acts upstream of or within, IEA (10):
CD36_72520, CD36_72560, LIP1, LIP10, LIP2, LIP3, LIP4, LIP6, LIP7, LIP8

Further genes annotated to more specific terms (10):
CD36_02120, CD36_21510, PLB1, PLB2, PLB3, PLB4.5, PLB5, POX1, PXP2, SPO1

GO term: lipid catabolic process
The chemical reactions and pathways resulting in the breakdown of lipids, compounds soluble in an organic solvent but not, or sparingly, in an aqueous solvent.
Identifier: GO:0016042
Synonyms: lipid breakdown; lipid catabolism; lipid degradation; lipolysis
Parent terms: is a lipid metabolic process; is a catabolic process
Child terms with annotated genes: fatty acid catabolic process (3); phospholipid catabolic process (6); fatty acid derivative catabolic process (1)
